GO term: mitochondrial ADP transmembrane transport
Species: Aspergillus nidulans FGSC A4
Database: Gene Ontology annotations
Description: The process in which ADP is transported across a mitochondrial membrane, into or out of the mitochondrion.
Identifier: GO:0140021
Parent terms: is a ADP transport; is a purine-containing compound transmembrane transport; is a nucleotide transmembrane transport
Aspect: biological process
Evidence codes: IEA electronic annotation

Genes annotated directly (1):
- ANIA_04064 (ADP/ATP carrier protein): involved in, IEA
